PNCK (Homo sapiens): relations recorded in MSigDB transcription factor motif sets

PNCK has its expression controlled by EGR2; EGR3; MAZ; NHLH1; TCF3; ZEB1.